# positive regulation of apoptotic process involved in morphogenesis

Organism: Canis lupus familiaris
Source: Gene Ontology annotations
Aspect: biological process
Evidence codes: IEA electronic annotation

Any process that activates or increases the frequency, rate or extent of apoptotic process involved in morphogenesis.

Genes annotated directly (2):
- TNFRSF1B (TNF receptor superfamily member 1B): involved in, IEA
- NOTCH1 (notch receptor 1): involved in, IEA

Identifier: GO:1902339
Synonyms: up regulation of apoptotic process involved in morphogenesis; up-regulation of apoptotic process involved in morphogenesis; upregulation of apoptotic process involved in morphogenesis
Parent terms: is a positive regulation of apoptotic process involved in development
Regulates: positively regulates apoptotic process involved in morphogenesis
